Organism: Homo sapiens
Source: Enrichr library Rare Diseases GeneRIF Gene Lists
Set type: genes associated with a disease
Resource: https://www.ncbi.nlm.nih.gov/gene/about-generif

Genes (23):
AIG1, CXCL8, DEFB103B, DEFB109C, IL10, IL25, IL6, ITGA5, ITGAV, ITGB1, ITGB3, LEPR, MAPK1, NLRP3, NOX1, PARVB, PIK3CG, REG1A, REG1B, STAT3, TLR4, TLR9, TNF

Gene set: Acanthamoeba infection
